Organism: Mus musculus
Source: miEAA, NPInter mature

microRNAs (14):
mmu-miR-1192, mmu-miR-140-3p, mmu-miR-1839-3p, mmu-miR-1894-3p, mmu-miR-192-5p, mmu-miR-1960, mmu-miR-215-5p, mmu-miR-24-1-5p, mmu-miR-24-2-5p, mmu-miR-3472, mmu-miR-365-3p, mmu-miR-466g, mmu-miR-466l-3p, mmu-miR-495-3p

microRNA set: Slc12a7
